Organism: Mus musculus
Source: Gene Ontology annotations
Aspect: molecular function
Evidence codes: IBA biological aspect of ancestor; IEA electronic annotation; ISO sequence orthology; ISS sequence or structural similarity

Genes annotated directly (1):
- Isyna1: enables, IEA; ISS; IBA; ISO

GO term: inositol-3-phosphate synthase activity
Catalysis of the reaction: D-glucose 6-phosphate = 1D-myo-inositol 3-phosphate. This reaction requires NAD, which dehydrogenates the CHOH group to CO at C-5 of the glucose 6-phosphate, making C-6 into an active methylene, able to condense with the aldehyde at C-1. Finally, the enzyme-bound NADH reconverts C-5 into the CHOH form.
Identifier: GO:0004512
Parent terms: is a intramolecular lyase activity
